microRNA set: NONHSAG009423
Species: Homo sapiens
Database: miEAA, NPInter mature

microRNAs (10):
- hsa-miR-331-3p
- hsa-miR-384
- hsa-miR-28-3p
- hsa-miR-190a-5p
- hsa-miR-373-3p
- hsa-miR-302b-3p
- hsa-miR-31-5p
- hsa-miR-3139
- hsa-miR-520a-5p
- hsa-miR-708-3p
